Organism: Sus scrofa
Source: Gene Ontology annotations
Aspect: molecular function
Further genes annotated only to more specific terms: 1720
Evidence codes: IBA biological aspect of ancestor; IEA electronic annotation

Genes annotated directly (4):
- AADACL3 (arylacetamide deacetylase like 3): enables, IEA; IBA
- AADACL4 (arylacetamide deacetylase like 4): enables, IEA; IBA
- ABHD14B (abhydrolase domain containing 14B): enables, IBA; IEA
- HINT1 (histidine triad nucleotide binding protein 1): enables, IBA; IEA

Genes annotated directly: enables, IEA (472):
PNPLA2, C1RL, CFI, POLQ, MTREX, CHD9, SMARCA1, PTPN6, PTPN7, LOC100515578, NUDT19, GDA, PLA2G6, NDST4, PLCB2, TMPRSS7, PTPN23, PLCE1, CHD2, KLK6, DPYSL5, LOC100623616, DDX23, TMPRSS12, ACP5,
DDX20, CAPN13, TMPRSS4, PTPRZ1, DDX51, LTF, C2, ENPP3, PLCL1, BTD, KLK7, LYPLA1, DDX24, LIPE, MASP1, AGA, ASCC3, A0A8W4FFP4, NUDT18, CAPN9, ACR, SMPDL3B, ENTPD2, NOTUM, ENTPD4,
LOC100621820, DUSP18, ENTPD5, PTPRN2, ENDOG, A0A287AEX0, NUDT2, DUSP8, TMPRSS11D, PTPN5, CAPN7, PPP5C, PTPRA, RIGI, PTPN2, LOC110259104, ENPP2, CAPN10, PRSS50, PRSS36, PPEF1, F12, ENDOD1, ERCC2, DUSP22,
GZMA, F1SGS2, A0A5G2QY36, SMPD1, PLCD3, TTF2, NUDT1, TWNK, PTP4A1, ERCC6L2, DUSP23, DHX58, PTPRG, NUDT13, PLCG1, ADPRM, PTPN18, UPF1, DDX28, LYZL6, ACP7, I3LDA9, DDX27, SRCAP, PTPN22,
EXOG, CAD, DDX25, PRSS53, KLK11, CAPN12, F7, SMARCA4, TMPRSS11A, KLK15, HELLS, DUSP26, MPPED2, EPM2A, NUDT8, DHX33, PLAT, SSH2, LYPLA2, HPN, OVCH2, PLCH2, SMARCAL1, F1RWZ8, PTPRC,
DDX39A, GIN1, KLK8, KLK5, PPP2CB, CDA, PLAU, PNPLA4, NCEH1, DBR1, DHX15, CHD4, DDX42, NDST1, F1SRS1, CORIN, PLCH1, PRSS56, PTPRM, CHD7, OTUB2, BTAF1, PLA2G4A, NUDT15, NUDT17,
A0A8W4FA23, DDX11, CHD1, LOC100739735, NDST3, A0A4X1TFD6, PTPRF, SSH1, RTEL1, DDX43, CDKN3, DUSP9, PTPRO, OTUB1, NT5E, RECQL5, BLM, PM20D1, LOC100625049, NDST2, GZMK, PTPRU, DDX4, CHD3, GGH,
PRTN3, A0A287A3I4, WRN, DUSP1, PLCXD3, C1S, PRSS27, CTRL, NADSYN1, TMPRSS6, ASRGL1, BRIP1, DUSP2, LOC100302368, DDX59, NIT2, DHX57, DHX8, DPYS, ENTPD6, PNPLA1, PTPRT, VNN3, NUDT16, DNAJC6,
VNN1, DPYSL2, DDX53, MASP2, DUSP13B, DDX18, PRSS57, DDX55, CHD5, PRSS21, NANP, CTRC, LOC100625564, SKIC2, DDX49, GUSB, PTPN11, FANCM, POC1A, DUSP16, DCTD, DCPS, F1SNW5, EIF4A1, PTPN9,
CTSD, TNS1, PTPN3, PTEN, SMPDL3A, MPPED1, CAPN3, CNDP2, PTPRN, APOBEC1, ADAT2, DHX35, ELANE, DDX50, RNASEH1, TMPRSS5, DDX60, PPP1CA, DDX5, LOC100519130, HABP2, PTPN12, DPYSL3, PPEF2, GBA1,
F1RJP7, KLK12, DHX38, RNGTT, DDX31, DFFB, PLCB4, PLCB3, DDX3X, ACY1, RBBP9, CPSF6, DDX46, C1R, EIF4A2, ATRX, F11, NUDT6, PNPLA7, I3L7Z2, TMPRSS11F, RIDA, TMPRSS9, ZRANB3, PM20D2,
DUSP29, GNPDA2, MUTYH, KLK4, PLG, ABHD4, TNS3, DDX1, SNRNP200, PTPRK, AMDHD2, TMPPE, PPP3CB, F1SGR9, NUDT12, PTPN20, LOC100515176, DDX21, F10, PRSS48, ERCC6L, PTPN13, DPYSL4, CAPN1, TMPRSS11B,
CNDP1, A0A287AJ12, DHX37, LOC100154047, RAD54L, PPP3CC, NYNRIN, DUSP5, PPP3CA, PLA2G4B, DAGLA, PLPP6, AICDA, SMARCA5, NEIL1, ST14, F9, DUSP19, YTHDC2, DUSP11, PRSS2, TASP1, TMEM62, F2, LOC100620540,
DDX19B, DUSP6, PTPN1, CDC14A, DDX41, CAPN14, PTPRE, PRSS22, RECQL4, CELA1, A0A287A1E6, PPP1CB, NUDT3, DDX52, NUDT22, DICER1, PLCXD2, NIT1, MRE11, PPP6C, A0A8D1IP51, PRSS12, CHD1L, DUSP28, ERCC3,
CAPN8, A0A8W4FNM3, LOC396700, CDADC1, CAPN2, PLA2G4D, PPP2CA, PPP4C, PLCB1, A0A8W4FG22, PPP1CC, NUDT21, PTPN21, A0A5G2RLT5, GZMM, DDX47, CRMP1, ACMSD, DHX30, CDC14B, CAPN11, PLCG2, TRPM2, TMPRSS3, PTPDC1,
GZMB, GAK, PNPLA6, LYPLAL1, PTPRD, PNPLA8, GZMH, DHX9, NEIL2, INO80, ENPP1, DCP2, ENTPD8, IFIH1, NUDT5, KLKB1, DDX17, PLCL2, RNPEP, DHX29, DDX54, KLK9, DHX40, HLTF, F1RUK3,
PROC, OVCH1, PTPRJ, CAPN5, DDX6, SCAND3, ENTPD1, TNS2, SSH3, JOSD1, CDT1, F8S321, PLA2G4F, PRSS33, PNPLA3, DUSP10, PTPRV, A0A287A0G8, PRSS8, DDX56, GNPDA1, TDRD9, SMARCAD1, ENTPD3, TMPRSS13,
CAPN15, LOC110261434, DHX34, EP400, PTPRB, LOC100524144, NUDT4, PLCZ1, FBH1, HFM1, TMPRSS2, VCP, ACYP1, PTPRR, PTPN14, PTPMT1, CMBL, PRSS51, PLA2G4E, KLK10, MPPE1, PLCD1, DUSP12, DUSP15, DHX36,
CHD8, DUSP14, GLB1, PTPRQ, CHD6, RAD54L2, TMPRSS11E, ATXN3, HELQ, F1SV16, NUDT7, OPLAH, KLK1, UPB1, PTPN4, DUSP4, RECQL, KLK14, ENTPD7, PTPRH, DUSP3, RAD54B

Genes annotated directly: enables, IBA (6):
ADTRP, AFMID, EPHX3, EPHX4, SERHL2, TMEM86A

GO term: hydrolase activity
Catalysis of the hydrolysis of various bonds, e.g. C-O, C-N, C-C, phosphoric anhydride bonds, etc.
Identifier: GO:0016787
Parent terms: is a catalytic activity
Child terms with annotated genes: peptidase activity (578); hydrolase activity, acting on ester bonds (669); hydrolase activity, acting on glycosyl bonds (120); hydrolase activity, acting on ether bonds (8); hydrolase activity, acting on carbon-nitrogen (but not peptide) bonds (115); hydrolase activity, acting on acid anhydrides (674); hydrolase activity, acting on carbon-carbon bonds (3); hydrolase activity, acting on phosphorus-nitrogen bonds (2); hydrolase activity, acting on sulfur-nitrogen bonds (1); serine hydrolase activity (182); protein-phosphatidylethanolamide deconjugating activity (4); hydrolase activity, acting on carbon-sulfur bonds (1); cytosine C-5 DNA demethylase activity (1); palmitoyl hydrolase activity (15)
